microRNA set: spindle localization (GO:0051653)
Species: Homo sapiens
Database: miEAA, GO Annotations indirect mature

microRNAs (6):
- hsa-let-7a-5p
- hsa-miR-192-5p
- hsa-miR-193b-3p
- hsa-miR-215-5p
- hsa-miR-218-5p
- hsa-miR-26b-5p
